Relations of Homo sapiens ANKRD29 in MSigDB transcription factor motif sets, through Pathway Commons

ANKRD29 has its expression controlled by GFI1; PITX2.